# MAP3K19 (mitogen-activated protein kinase kinase kinase 19)

Organism: Homo sapiens
Source: KEA3, GTEx.coexp library
Content: genes co-expressed with the kinase across GTEx samples

Co-expressed genes (300):
ACSBG2, ACTL7A, ACTL9, ACTRT2, ADAD1, ADAM29, ADGB, AGBL2, AK8, AKAP14, AKAP3, ANKRD45, APOBEC4, ARMC2, ARMC3, ASB17, BANF2, BOD1L2, BTG4, C10orf120, C11orf65, C11orf97, C16orf82, C1orf141, C1orf87,
C20orf141, C4orf51, C6orf118, C9orf153, CAGE1, CALR3, CAPZA3, CATSPERD, CBY2, CCDC13, CCDC157, CCDC180, CCDC185, CCDC196, CCDC27, CCDC33, CCDC40, CCDC60, CCDC63, CCDC70, CCDC74B, CCDC89, CCIN, CCT8L2, CEP295NL,
CFAP100, CFAP107, CFAP141, CFAP184, CFAP206, CFAP210, CFAP221, CFAP251, CFAP263, CFAP276, CFAP299, CFAP300, CFAP43, CFAP45, CFAP46, CFAP52, CFAP53, CFAP54, CFAP57, CFAP65, CFAP77, CFAP90, CFAP96, CFAP97D1, CFAP99,
CIMAP3, CIMIP1, CIMIP2A, CIMIP2C, CIMIP4, CIMIP6, CLXN, CNBD2, CPA5, CRACD, CRISP2, CSMD2-AS1, CST13P, CYLC2, DAB1-AS1, DAW1, DCC, DEUP1, DNAAF1, DNAAF3, DNAAF6, DNAH10, DNAH12, DNAH2, DNAH3,
DNAH6, DNAH9, DNAI1, DNAI2, DNAI4, DNAI7, DNAJC5B, DNALI1, DRC1, DRC10, DRC2, DRC5, DRC7, DRC9, DYNLRB2, EFCAB10, EFCAB3, EFCAB6, EFHB, ERICH2, FAM227A, FAM229B, FAM81B, FANK1, FBXO15,
FBXO24, FBXO39, FHAD1, FLACC1, FNDC8, FOXJ1, FSCB, FSCN3, FTMT, GALNTL5, GAPDHS, GARIN1B, GARIN2, GARIN3, GARIN5B, GSG1, GTSF1L, HOATZ, HSPA1L, HYDIN, IGSF11-AS1, IQCF1, IQCF2, IQCF3, IQCH,
IQUB, IRGC, KIF9, KLHL10, LARGE-AS1, LCA5L, LIAT1, LINC00635, LINC00710, LINC01304, LINC01350, LINC01492, LINC01553, LINC01676, LINC01760, LINC02466, LINC02583, LINC02874, LMNTD1, LRRC18, LRRC23, LRRC27, LRRC36, LRRC46, LRRC71,
LRRC9, LRRD1, LRRIQ1, LRTOMT, MARCHF10, MBD3L1, MDH1B, MMEL1, MNS1, MORN2, MORN3, NEK11, NEK5, NRAV, NT5C1B, ODAD1, ODAD2, ODAD3, ODAD4, ODF1, ODF2, OSCP1, PDCL2, PGK2, PIERCE1,
PIH1D2, PLCZ1, PPIL6, PPP1R42, PROCA1, PRR30, PRSS54, PRSS58, RGS22, RGSL1, RIBC1, RIBC2, RNF148, RNF151, RSPH1, RSPH10B, RSPH10B2, RSPH9, SAMD15, SAXO1, SAXO4, SLC9C2, SLIT1-AS1, SMCP, SPA17,
SPACA7, SPACA9, SPAG17, SPAG6, SPAG8, SPAM1, SPATA12, SPATA17, SPATA18, SPATA31E1, SPATA31F1, SPATA31G1, SPATA33, SPATA42, SPATA46, SPATA6, SPATS1, SPEM2, SPMAP2, SPMIP3, SPMIP6, SRRM5, SUN3, TBC1D21, TCP11,
TEKT1, TEKT2, TEKT3, TEKT4, TEKT5, TEKTL1, TEX26, TEX35, TEX36, TEX36-AS1, TEX44, TEX46, TEX53, TEX55, TMCO2, TMCO5A, TMEM210, TMEM232, TMEM270, TNP1, TPPP2, TRIM36, TRIML1, TSBP1, TSGA10,
TSKS, TSNAXIP1, TSPAN16, TTC21A, TTC23L, TTC29, TTLL10, TTLL2, TTLL6, TTLL8, TTLL9, TXNDC2, UBE2U, UBL4B, UBQLN3, VWA3B, WBP2NL, WDR93, ZBBX, ZC2HC1B, ZC3H11D, ZMYND12, ZNF474, ZNF487, ZNRF4
